# MP_DECREASED_EFFECTOR_MEMORY_T_HELPER_CELL_NUMBER

Organism: Mus musculus
Source: MSigDB 2026.2.Mm, Mammalian Phenotype Ontology

reduction in the number of CD4-positive alpha-beta T-helper cells with a CD44-positive, CD62L-negative memory phenotype

Members (21):
Cd38, Duoxa2, Flt3, Mir155, Socs1, Clock, Card11, Hcar1, Klhl6, Sox8, Psmb11, Sik3, Tmem60, Trim9, Xrcc5, Dcaf15, Serpinb9, Abcg5, Fbxl3, Mpp1, Fnip1

Exact source: MP:0013771
